Gene set: PIP2(18:2(9Z,12Z)/16:0)
Species: Homo sapiens
Database: Harmonizome dataset HMDB Metabolites of Enzymes
Link: http://www.hmdb.ca/metabolites/HMDB10098
Set type: metabolite
Association: protein-metabolite associations by manual literature curation
Measurement: association by literature curation

Genes (80):
- PITPNA (phosphatidylinositol transfer protein alpha)
- ATP8B4 (ATPase phospholipid transporting 8B4 (putative))
- PIGG (phosphatidylinositol glycan anchor biosynthesis class G (EMM blood group))
- ATP8A1 (ATPase phospholipid transporting 8A1)
- PLSCR2 (phospholipid scramblase 2)
- PLCXD2 (phosphatidylinositol specific phospholipase C X domain containing 2)
- ASAP1 (ArfGAP with SH3 domain, ankyrin repeat and PH domain 1)
- PLCXD1 (phosphatidylinositol specific phospholipase C X domain containing 1)
- PLCZ1 (phospholipase C zeta 1)
- PLCE1 (phospholipase C epsilon 1)
- PIGN (phosphatidylinositol glycan anchor biosynthesis class N)
- PITPNM2 (phosphatidylinositol transfer protein membrane associated 2)
- PLCH1 (phospholipase C eta 1)
- PIGB (phosphatidylinositol glycan anchor biosynthesis class B)
- ATP11C (ATPase phospholipid transporting 11C (ATP11C blood group))
- PLCG1 (phospholipase C gamma 1)
- PLSCR3 (phospholipid scramblase 3)
- ATP11A (ATPase phospholipid transporting 11A)
- PIGT (phosphatidylinositol glycan anchor biosynthesis class T)
- PIK3CA (phosphatidylinositol-4,5-bisphosphate 3-kinase catalytic subunit alpha)
- PIGX (phosphatidylinositol glycan anchor biosynthesis class X)
- ATP10A (ATPase phospholipid transporting 10A (putative))
- PLCD1 (phospholipase C delta 1)
- PIK3CB (phosphatidylinositol-4,5-bisphosphate 3-kinase catalytic subunit beta)
- PIGF (phosphatidylinositol glycan anchor biosynthesis class F)
- PLCH2 (phospholipase C eta 2)
- PITPNB (phosphatidylinositol transfer protein beta)
- PIGW (phosphatidylinositol glycan anchor biosynthesis class W)
- PLCXD3 (phosphatidylinositol specific phospholipase C X domain containing 3)
- PIGQ (phosphatidylinositol glycan anchor biosynthesis class Q)
- PLCB1 (phospholipase C beta 1)
- PLCB4 (phospholipase C beta 4)
- PLCB2 (phospholipase C beta 2)
- PIGO (phosphatidylinositol glycan anchor biosynthesis class O)
- PREX1 (phosphatidylinositol-3,4,5-trisphosphate dependent Rac exchange factor 1)
- ACAP1 (ArfGAP with coiled-coil, ankyrin repeat and PH domains 1)
- PLSCR1 (phospholipid scramblase 1)
- PISD (phosphatidylserine decarboxylase)
- PITPNC1 (phosphatidylinositol transfer protein cytoplasmic 1)
- PIGV (phosphatidylinositol glycan anchor biosynthesis class V)
- PLTP (phospholipid transfer protein)
- PIGC (phosphatidylinositol glycan anchor biosynthesis class C)
- PLA1A (phospholipase A1 member A)
- ATP9A (ATPase phospholipid transporting 9A)
- INPP5D (inositol polyphosphate-5-phosphatase D)
- ATP8A2 (ATPase phospholipid transporting 8A2)
- PIK3C3 (phosphatidylinositol 3-kinase catalytic subunit type 3)
- PIK3CD (phosphatidylinositol-4,5-bisphosphate 3-kinase catalytic subunit delta)
- PITPNM3 (PITPNM family member 3)
- INPPL1 (inositol polyphosphate phosphatase like 1)
- TPTE2 (transmembrane phosphoinositide 3-phosphatase and tensin homolog 2)
- PTDSS2 (phosphatidylserine synthase 2)
- PIGA (phosphatidylinositol glycan anchor biosynthesis class A)
- PIGH (phosphatidylinositol glycan anchor biosynthesis class H)
- ATP11B (ATPase phospholipid transporting 11B (putative))
- PTEN (phosphatase and tensin homolog)
- PIP4P2 (phosphatidylinositol-4,5-bisphosphate 4-phosphatase 2)
- CAVIN2 (caveolae associated protein 2)
- PLCD3 (phospholipase C delta 3)
- PTDSS1 (phosphatidylserine synthase 1)
- ATP8B1 (ATPase phospholipid transporting 8B1)
- PLCG2 (phospholipase C gamma 2)
- PLSCR4 (phospholipid scramblase 4)
- PLEKHA8 (pleckstrin homology domain containing A8)
- PLCD4 (phospholipase C delta 4)
- PIGS (phosphatidylinositol glycan anchor biosynthesis class S)
- ATP8B3 (ATPase phospholipid transporting 8B3)
- PIP4P1 (phosphatidylinositol-4,5-bisphosphate 4-phosphatase 1)
- PIGY (phosphatidylinositol glycan anchor biosynthesis class Y)
- PIGL (phosphatidylinositol glycan anchor biosynthesis class L)
- ATP10B (ATPase phospholipid transporting 10B (putative))
- PITPNM1 (phosphatidylinositol transfer protein membrane associated 1)
- ATP10D (ATPase phospholipid transporting 10D (putative))
- ATP8B2 (ATPase phospholipid transporting 8B2)
- PLCB3 (phospholipase C beta 3)
- PIGZ (phosphatidylinositol glycan anchor biosynthesis class Z (Gwada blood group))
- PIGU (phosphatidylinositol glycan anchor biosynthesis class U)
- PIK3CG (phosphatidylinositol-4,5-bisphosphate 3-kinase catalytic subunit gamma)
- PLSCR5 (phospholipid scramblase family member 5)
- PIGM (phosphatidylinositol glycan anchor biosynthesis class M)
